# hypotrichosis-lymphedema-telangiectasia syndrome

Organism: Xenopus tropicalis
Source: Alliance of Genome Resources disease annotations
Evidence codes: IEA electronic annotation

A syndrome characterized by onset at birth or early childhood of progressive hypotrichosis, lymphedema, and telangiectasia that has material basis in homozygous or compound heterozygous mutation in the SOX18 gene on chromosome 20q13.33.

Associated genes (1):
- sox18 (SRY-box 18): implicated via orthology, IEA based on SOX18 (Hsa)

Identifier: DOID:0111361
Synonyms: HLTS
Parent terms: is a autosomal recessive disease; is a telangiectasis; is a syndrome; is a hypotrichosis; is a lymphedema
Child terms with annotated genes: hypotrichosis-lymphedema-telangiectasia-renal defect syndrome (1)
